hyp11
Caenorhabditis elegans, Alliance of Genome Resources curated wild-type expression

Tail dorsal hypodermis

Identifier: WBbt:0004377
Parent terms: is a hypodermal cell; part of tail hypodermis

Genes expressed here (78):
- mir-53 (ncRNA): (Nematoda Life Stage, in situ reporter) PMID:18981266
- nhr-25 (Nuclear hormone receptor family member nhr-25): (Nematoda Life Stage, in situ reporter) PMID:21408209
- mir-71 (ncRNA): (Nematoda Life Stage, in situ reporter) PMID:18981266
- mfb-1 (F-box domain-containing protein): (Nematoda Life Stage, in situ reporter) PMID:15507120
- cut-6 (Cuticlin-6): (Nematoda Life Stage, in situ reporter) PMID:12921736
- mir-230 (ncRNA): (Nematoda Life Stage, in situ reporter) PMID:18981266
- rncs-1 (ncRNA): (Nematoda Life Stage, in situ reporter) PMID:18723671
- mir-46 (ncRNA): (Nematoda Life Stage, in situ reporter) PMID:18981266
- sys-1 (Beta-catenin homolog sys-1): (Nematoda Life Stage, in situ reporter) PMID:21408209
- nas-37 (Zinc metalloproteinase nas-37): (Nematoda Life Stage, in situ reporter) PMID:15255192
- ten-1 (EGF-like domain-containing protein;Teneurin-1;Tox-GHH domain-containing protein): (Nematoda Life Stage, in situ reporter) PMID:15936327
- qua-1 (Protein qua-1): (Nematoda Life Stage, in situ reporter) PMID:16502424; (Nematoda Life Stage, in situ reporter) PMID:16122351
- mir-42 (ncRNA): (Nematoda Life Stage, in situ reporter) PMID:18981266
- cki-1 (Cyclin-dependent kinase inhibitor 1): (Nematoda Life Stage, in situ reporter) PMID:17251264
- nhr-41 (Nuclear Hormone Receptor family;Nuclear hormone receptor E75;Nuclear receptor): (Nematoda Life Stage, in situ reporter) PMID:14738886
- unc-73 (CRAL-TRIO domain-containing protein;DH domain-containing protein;Rho guanine nucleotide exchange factor 26;Triple functional domain protein): (Nematoda Life Stage, in situ reporter) PMID:9529254
- vab-7 (Homeobox protein vab-7): (Nematoda Life Stage, immunohistochemistry) PMID:11861469
- blmp-1 (B lymphocyte-induced maturation protein 1 homolog): (Nematoda Life Stage, in situ reporter) PMID:21408209
- mir-785 (ncRNA): (Nematoda Life Stage, in situ reporter) PMID:18981266
- nhr-206 (Nuclear receptor): (Nematoda Life Stage, in situ reporter) PMID:20460175
- mir-79 (ncRNA): (Nematoda Life Stage, in situ reporter) PMID:18981266
- mir-231 (ncRNA): (Nematoda Life Stage, in situ reporter) PMID:18981266
- daf-3 (Smad protein daf-3): (Nematoda Life Stage, in situ reporter) PMID:9334330
- mir-41 (ncRNA): (Nematoda Life Stage, in situ reporter) PMID:18981266
- btbd-10 (BTB domain-containing protein): (Nematoda Life Stage, in situ reporter) PMID:11997343
- mir-788 (ncRNA): (Nematoda Life Stage, in situ reporter) PMID:18981266
- lin-4 (ncRNA): (Nematoda Life Stage, in situ reporter) PMID:18981266
- bli-1 (Cuticle collagen bli-1): (L4 larva Ce, expression assay) PMID:38924277
- nud-2 (Protein nud-2): (Nematoda Life Stage, in situ reporter) PMID:11997343
- smf-3 (NRAMP-like transporter smf-3): (Nematoda Life Stage, in situ reporter) PMID:19924247
- mir-35 (ncRNA): (Nematoda Life Stage, in situ reporter) PMID:18981266
- apl-1 (Amyloid-beta-like protein): (Nematoda Life Stage, in situ reporter) PMID:20862215
- mir-359 (ncRNA): (Nematoda Life Stage, in situ reporter) PMID:18981266
- inx-12 (Innexin-12): (Nematoda Life Stage, in situ reporter) PMID:21408209
- H10E21.1 (Transposase): (Nematoda Life Stage, in situ reporter) PMID:11997343
- mir-238 (ncRNA): (Nematoda Life Stage, in situ reporter) PMID:18981266
- inx-11 (Innexin;Innexin-11): (Nematoda Life Stage, in situ reporter) PMID:12064609
- mir-235 (ncRNA): (Nematoda Life Stage, in situ reporter) PMID:18981266
- nas-33 (Zinc metalloproteinase nas-33): (Nematoda Life Stage, in situ reporter) PMID:20109220
- nob-1 (Homeobox protein nob-1): (Nematoda Life Stage, in situ reporter) PMID:21408209
- abcx-1 (ABC transporter family G domain-containing protein): (Nematoda Life Stage, in situ reporter) PMID:21408209
- vha-17 (V-type proton ATPase subunit e): (Nematoda Life Stage, immunohistochemistry) PMID:15866168
- mir-245 (ncRNA): (Nematoda Life Stage, in situ reporter) PMID:18981266
- arl-1 (ADP-ribosylation factor-like protein 1): (Nematoda Life Stage, in situ reporter) PMID:21408209
- mlt-8 (uncharacterized protein): (Nematoda Life Stage, in situ reporter) PMID:16122351
- inx-13 (Innexin): (Nematoda Life Stage, in situ reporter) PMID:21408209
- vav-1 (Protein vav;Protein vav-1): (Nematoda Life Stage, in situ reporter) PMID:21408209
- lin-44 (Abnormal cell lineage protein 44): (Nematoda Life Stage, RNA in situ) PMID:7553861; (Nematoda Life Stage, RNA in situ) PMID:21653614; 3 more
- tmem-184 (Transmembrane protein 184B): (Nematoda Life Stage, in situ reporter) PMID:11997343
- cdc-42 (Cell division control protein 42 homolog): (Nematoda Life Stage, in situ reporter) PMID:29608564
- hpl-1 (Chromobox protein homolog hpl-1): (Nematoda Life Stage, in situ reporter) PMID:16905130
- smoc-1 (Thyroglobulin type-1 domain-containing protein): (adult Ce, in situ reporter) PMID:30518528; (larva Ce, in situ reporter) PMID:30518528
- mir-47 (ncRNA): (Nematoda Life Stage, in situ reporter) PMID:18981266
- nas-36 (Zinc metalloproteinase nas-36): (Nematoda Life Stage, in situ reporter) PMID:15255192
- sma-3 (Dwarfin sma-3): (Nematoda Life Stage, in situ reporter) PMID:21408209
- sur-5 (Acetoacetyl-CoA synthetase): (Nematoda Life Stage, in situ reporter) PMID:9671465
- dmd-3 (Doublesex- and mab-3-related transcription factor dmd-3): (Nematoda Life Stage, in situ reporter) PMID:18550714
- ceh-88 (Homeobox domain-containing protein): (Nematoda Life Stage, in situ reporter) PMID:17244357
- itr-1 (Inositol 1,4,5-trisphosphate receptor itr-1): (Nematoda Life Stage, in situ reporter) PMID:10499793
- daf-4 (Cell surface receptor daf-4;Serine/threonine-protein kinase receptor;receptor protein serine/threonine kinase): (Nematoda Life Stage, in situ reporter) PMID:21408209; (Nematoda Life Stage, in situ reporter) PMID:9334330
- mlt-10 (Molting protein mlt-10): (Nematoda Life Stage, in situ reporter) PMID:20335506; (Nematoda Life Stage, in situ reporter) PMID:16122351
- mir-57 (ncRNA): (Nematoda Life Stage, in situ reporter) PMID:20824072; (Nematoda Life Stage, in situ reporter) PMID:18981266
- mir-44 (ncRNA): (Nematoda Life Stage, in situ reporter) PMID:18981266
- grl-26 (Ground-like domain-containing protein): (L4 larva Ce, expression assay) PMID:38924277
- peb-1 (FLYWCH-type zinc finger-containing protein peb-1): (Nematoda Life Stage, in situ reporter) PMID:11203704; (Nematoda Life Stage, immunohistochemistry) PMID:11203704
- lin-29 (C2H2-type domain-containing protein;Zinc finger transcription factor lin-29): (Nematoda Life Stage, immunohistochemistry) PMID:8756296
- lon-3 (Cuticle collagen lon-3): (Nematoda Life Stage, in situ reporter) PMID:12019225
- mir-237 (ncRNA): (Nematoda Life Stage, in situ reporter) PMID:18981266
- ace-2 (Carboxylic ester hydrolase): (Nematoda Life Stage, in situ reporter) PMID:12911746
- mir-241 (ncRNA): (Nematoda Life Stage, in situ reporter) PMID:18981266
- let-7 (ncRNA): (Nematoda Life Stage, in situ reporter) PMID:18981266
- nhr-208 (Nuclear Hormone Receptor family): (Nematoda Life Stage, in situ reporter) PMID:20460175
- mir-84 (ncRNA): (Nematoda Life Stage, in situ reporter) PMID:18981266
- mab-23 (DM domain-containing protein mab-23): (Nematoda Life Stage, in situ reporter) PMID:12231628
- cdh-3 (Cadherin-3): (Nematoda Life Stage, in situ reporter) PMID:9012534
- cri-2 (Putative metalloproteinase inhibitor tag-225): (Nematoda Life Stage, in situ reporter) PMID:17848203
- elt-3 (Transcription factor elt-3): (Nematoda Life Stage, immunohistochemistry) PMID:10191044
- R09A8.5 (Protein TEX261): (Nematoda Life Stage, in situ reporter) PMID:11997343
